mitochondrial complex IV deficiency nuclear type 19
Homo sapiens, Alliance of Genome Resources disease annotations

A COX deficiency, benign infantile mitochondrial myopathy that has material basis in homozygous mutation in the PET117 gene on chromosome 20p11.23.

Identifier: DOID:0070504
Synonyms: MC4DN19
Parent terms: is a autosomal recessive disease; is a COX deficiency, benign infantile mitochondrial myopathy
Evidence codes: IAGP association of genotype and phenotype

Associated genes (1):
- PET117 (PET117 cytochrome c oxidase chaperone): implicated, IAGP
